Disease: Osteoarthritis with Mild Chondrodysplasia
Species: Homo sapiens
Database: Rat Genome Database disease ontology annotations
Identifier: DOID:9001210
Synonyms: Namaqualand hip dysplasia; NHD; OSCDP; SPONDYLOEPIPHYSEAL DYSPLASIA, NAMAQUALAND TYPE
Parent terms: is a osteochondrodysplasia; is a osteoarthritis
Evidence codes: EXP inferred from experiment; IAGP association of genotype and phenotype

Genes annotated directly (1):
- COL2A1 (collagen type II alpha 1 chain): EXP from CTD; IAGP from OMIM; IAGP from ClinVar PMID:10372559; 10 more
